Organism: Homo sapiens
Source: miEAA, NPInter mature

microRNAs (8):
hsa-miR-668-3p, hsa-miR-6884-5p, hsa-miR-146b-5p, hsa-miR-106a-3p, hsa-miR-7153-5p, hsa-miR-103a-2-5p, hsa-miR-485-3p, hsa-miR-146a-3p

microRNA set: RP11-224O19.2
